Marinobacter adhaerens HP15: curated Gene Ontology annotations
Source: UniProt-GOA
Evidence codes: IDA direct assay

glucosylglycerol metabolic process (biological process, GO:0051472)
- gtfA (Glucosylglycerol phosphorylase): involved in, IDA PMID:29470619

glycosyltransferase activity (molecular function, GO:0016757)
- gtfA: enables, IDA PMID:29470619
